Compound: PD230121
Species: Homo sapiens
Database: Probes & Drugs

Targets (11):
- LMNA (lamin A/C): biochemical pActivity 5.25
- HSD17B10 (hydroxysteroid 17-beta dehydrogenase 10): biochemical pActivity 5.2
- FFP: biochemical pActivity 4.6
- HPGD (15-hydroxyprostaglandin dehydrogenase): biochemical pActivity 4.8
- FTL (ferritin light chain): biochemical pActivity 5.2
- KDM4E (lysine demethylase 4E): biochemical pActivity 4.5
- TSHR (thyroid stimulating hormone receptor): biochemical pActivity 4.4
- ALOX15 (arachidonate 15-lipoxygenase): biochemical pActivity 4.9
- MAPT (microtubule associated protein tau): biochemical pActivity 4.4
- ALDH1A1 (aldehyde dehydrogenase 1 family member A1): biochemical pActivity 4.9
- APOBEC3G (apolipoprotein B mRNA editing enzyme catalytic subunit 3G): biochemical pActivity 4.28
